Organism: Mus musculus
Source: miEAA, GO Annotations indirect mature

microRNAs (9):
mmu-miR-124-3p, mmu-miR-181a-5p, mmu-miR-24-3p, mmu-miR-329-3p, mmu-miR-335-3p, mmu-miR-340-5p, mmu-miR-34b-5p, mmu-miR-362-3p, mmu-miR-466i-3p

microRNA set: positive regulation of transcription from RNA polymerase II promoter by glucose (GO:0000432)
